Organism: Mus musculus
Source: Alliance of Genome Resources curated wild-type expression
Aspect: anatomical structure

Genes expressed here (10):
- Bmpr1b (bone morphogenetic protein receptor, type 1B): (TS23, RNA in situ) PMID:7750489
- Col1a1 (collagen, type I, alpha 1): (TS23, RNA in situ) PMID:7813775
- Col2a1 (collagen, type II, alpha 1): (TS23, RNA in situ) PMID:7813775
- Col5a2 (collagen, type V, alpha 2): (TS23, RNA in situ) PMID:7813775
- Fancc (Fanconi anemia, complementation group C): (TS24, RNA in situ) PMID:8789444; (TS23, RNA in situ) PMID:8789444; 1 more
- Il11ra2 (interleukin 11 receptor subunit alpha 2): (TS23, RNA in situ) PMID:7813775
- Matn1 (matrilin 1, cartilage matrix protein): (TS24, immunohistochemistry) PMID:8665920; (TS24, RNA in situ) PMID:8665920
- Ptp4a1 (protein tyrosine phosphatase 4a1): (TS26, RNA in situ) PMID:10194868
- Thbs2 (thrombospondin 2): (TS26, immunohistochemistry) PMID:9705966
- Timp1 (tissue inhibitor of metalloproteinase 1): (TS25, RNA in situ) PMID:1480037

Structure: ilium
Identifier: EMAPA:18726
Parent terms: is a girdle bone; part of pelvic girdle skeleton
